Compound: GI-532967
Species: Homo sapiens
Database: Probes & Drugs

Targets (4):
- HPGD (15-hydroxyprostaglandin dehydrogenase): biochemical pActivity 4.8
- GAA (alpha glucosidase): biochemical pActivity 4.6
- ALDH1A1 (aldehyde dehydrogenase 1 family member A1): biochemical pActivity 4.8
- KDM4E (lysine demethylase 4E): biochemical pActivity 5.45
